Organism: Homo sapiens
Source: Harmonizome dataset GO Biological Process Annotations 2025
Set type: biological process
Association: gene-biological process associations from curated gene annotations
Measurement: association by literature curation

Genes (59):
AKTIP ARIH2 ARRDC4 ARTN BFAR CDKN2A ITCH KCMF1 LOC122513141 MAGEL2 NEDD4 PELI1 PELI3 PRKN PRPF19 RNF115 RNF126 RNF135 RNF152 RNF167 RNF168 RNF186 RNF213 RNF39 RNF4
RNF5 RNF8 STUB1 TANK TRAF3IP2 TRAF6 TRIM21 TRIM22 TRIM27 TRIM3 TRIM31 TRIM32 TRIM5 TRIM56 TRIM65 TRIM8 UBE2B UBE2D4 UBE2E2 UBE2E3 UBE2G1 UBE2N UBE2NL UBE2O UBE2S
UBE2T UBE2V1 UBE2V2 UBR2 UXT WWP2 XIAP ZFP91 ZNF598

Gene set: protein K63-linked ubiquitination
A protein ubiquitination process in which a polymer of ubiquitin, formed by linkages between lysine residues at position 63 of the ubiquitin monomers, is added to a protein. K63-linked ubiquitination does not target the substrate protein for degradation, but is involved in several pathways, notably as a signal to promote error-free DNA postreplication repair. (Gene Ontology, GO_0070534)
Link: http://amigo.geneontology.org/amigo/term/GO:0070534
